Organism: Homo sapiens
Source: GenCC gene-disease validity submissions

Genes (1):
- ZDBF2 (zinc finger DBF-type containing 2): limited (autosomal dominant, Ambry Genetics)

Disease: nasopalpebral lipoma-coloboma syndrome
Identifier: MONDO:0008182
